normal RNA level during cellular response to hydroxyurea
Schizosaccharomyces pombe, PomBase single-locus phenotype annotations

A cell phenotype observed in the vegetative growth phase of the life cycle in which the amount of RNA measured in a cell during a cellular response to hydroxyurea is normal (i.e. indistinguishable from wild type). Total RNA or a specific RNA may be affected.

Identifier: FYPO:0006202
Synonyms: normal RNA level during cellular response to HU; normal RNA level during cellular response to hydroxyurea during vegetative growth; normal transcript level during cellular response to hydroxyurea
Parent terms: is a normal RNA level during vegetative growth

Genes whose perturbation gives this phenotype (1):
- iec1 (Ino80 complex subunit Iec1): iec1delta (deletion, transcript expression level) PMID:19933844
